Gene set: intracellular sterol transport (GO:0032366)
Species: Saccharomyces cerevisiae
Database: YeastEnrichr library GO Biological Process 2018
Set type: genes annotated to a Gene Ontology biological process

Genes (9):
- ARV1 (sterol homeostasis protein ARV1)
- DET1 (acid phosphatase DET1)
- LAM1 (Lam1p)
- LAM4 (Lam4p)
- LAM5 (Lam5p)
- LAM6 (Lam6p)
- NPC2 (sterol transporter)
- SIP3 (Sip3p)
- YSP2 (Ysp2p)
